Congenital heart block
Homo sapiens, Enrichr library Rare Diseases GeneRIF ARCHS4 Predictions

Set type: genes associated with a disease
Resource: https://www.ncbi.nlm.nih.gov/gene/about-generif

Genes (200):
ACOD1, ADA2, ADAM8, ADGRE2, ADORA2A, ADPRH, AMPD3, AP5B1, APOBR, ARAP1, ARHGAP31, BCL3, C1QA, C1QC, C3AR1, C5AR1, CCL3L3, CCR1, CCR5, CCRL2, CD14, CD163, CD274, CD4, CD40,
CD53, CD68, CD80, CD86, CEBPB, CH507-9B2.1, CMKLR1, CMPK2, CSF1R, CTSB, CTSS, CTSZ, CXCL11, CYBA, CYTH4, DHX58, DRAM1, DUSP5, EFHD2, EHD1, ELF4, ELL, EMILIN2, EPSTI1, FCER1G,
FCGRT, FERMT3, FMNL1, FOLR2, FTL, GBP1, GBP2, GMIP, GNAI2, GPR132, GPR84, GPSM3, GRAMD1A, GRN, HCK, HCLS1, HELZ2, HLA-A, HLA-B, HLA-DPB1, HLA-DRB1, HLA-DRB3, HLA-E, ICAM1, IER3,
IFI30, IFI35, IFIH1, IFIT2, IFIT3, IFNB1, IFNGR2, IL10, IL10RA, IL15RA, IL1RN, IL27, IRF1, IRF5, IRF7, ISG20, ITGAX, LACTB, LAP3, LAPTM5, LGALS9, LGMN, LILRA6, LILRB1, LILRB2,
LILRB3, LILRB4, LILRB5, LITAF, LSP1, LYN, MAN2B1, MAPKAPK2, METRNL, MGAT1, MMP19, MOB3C, MSC, MX1, MX2, MYO1G, MYO9B, NCF1, NCF1B, NCF1C, NCF2, NEURL3, NFKB1, NFKB2, NFKBIE,
NINJ1, NIPAL4, NOD2, NPL, OAS1, OAS2, OAS3, OASL, OGFR, OSCAR, PARP10, PARP12, PFKFB3, PIK3AP1, PIK3R5, PILRA, PIM3, PLEK, PLEKHO1, PLEKHO2, PML, PPP1R18, PRKCD, PSAP, PTPN1,
PTPN6, RAB7B, RAPGEF1, RELB, RHOG, RNF19B, RSAD2, SBNO2, SECTM1, SIGLEC1, SIGLEC9, SIRPA, SLAMF1, SLAMF7, SLC15A3, SLC2A6, SLC43A2, SOCS1, SOCS3, SPHK1, SPI1, SQOR, SRC, STAB1, STAT5A,
STAT6, STX11, TAP1, TCIRG1, TFEB, THEMIS2, TICAM1, TLR2, TNFAIP2, TNFRSF14, TNFRSF1B, TNFSF9, TNIP1, TOM1, TRAF1, TRIM25, TSPAN33, TYMP, TYROBP, UNC93B1, VASP, VAV1, VSIG4, WAS, ZC3H12A
